Gene list: BLOC-1 complex (GO:0031083)
Species: Drosophila melanogaster
Database: FlyEnrichr library GO Cellular Component 2018
Set type: genes annotated to a Gene Ontology cellular component

Genes (9):
Snap25 Dysb Pldn Blos2 Blos4 Blos1 Blos3 Snapin Muted
